Kinase: NEK3 (NIMA related kinase 3)
Organism: Homo sapiens
Source: KEA3, prePPI library
Content: binding partners predicted by PrePPI

Interacting proteins (436):
LATS2 CKAP5 DNAJC2 HSPA8 CDK5 NEK11 LTK ACVR1C ASZ1 SPEG MRE11 GIT1 MAP3K10 MAPKAPK3 MAST2 ERBB3 PRP4K TSSK2 NEDD1 RIPK3 MAP4K5 DAPK1 CCNT2 CDCA8 NEK9
DCLK2 NEK1 KALRN CDK3 LYN CHMP1B IKBKB AKT2 MARK4 OXSR1 IBTK CSNK1G3 MAP2K4 GSK3A MAP2K7 CCNE2 CDC16 VAV2 STK35 RPS6KA4 PRKD1 MAP3K3 JAK2 MAST4 CSNK1G2
CAMKV IRAK4 PRKAR2A LRRK1 GRK5 CUL1 DCLK1 TRIB3 MAP3K5 MAPK14 ROCK2 CDC23 AURKA TLK2 GNB1 RND2 RBM45 HSP90AA1 PAK4 CDKL1 PEAK1 STAT1 RPS6KC1 BARD1 MAP3K4
BTK NEK2 STAT3 DAPK3 ACVR2B PSKH2 CLK3 MAPKAPK5 HSP90AB1 NEK10 CCNT1 ULK3 OBSCN RBBP4 CCNB1 GRK1 TSSK1B CASK NMNAT1 RPS6KB1 PPP1CA PRKCE CABLES1 HIPK4 MKNK1
H2AX CDKL2 SRPK3 MAP3K8 NUMA1 RBM44 LIMK1 SUMO2 PLK2 PPP1CC IRAK1 PRKCZ ULK2 MAPK10 PKN1 SCYL2 STK4 PAK3 PAK2 CILK1 INSR STK24 CD2AP YWHAG STRADB
WEE2 SGK2 PAK6 LMTK3 NUP43 RPS6KB2 MAP4K3 PTK2 MAPK3 TNK2 SGK3 TRIM28 RPS6KA5 PRKD3 STK17A FGFR2 RET SRPK2 EPHB2 PIM3 CDK20 ABL2 BUB1 CDK6 CABLES2
WNK2 UBR2 MAP3K14 CDK11A MYLK3 RAF1 RPS6KA2 MUSK STK36 PRKD2 CAMK2B CCND1 EPHA6 SCYL1 CDK13 APP PDGFRB MAP3K1 CDKL3 PKMYT1 MAP3K20 BUB1B JAK3 SFN NEK8
SCYL3 GRB2 VAV1 CDK1 MYLK WNK4 FGFR1 NEK7 TTK ILK PRKACB MARK1 MAP3K13 MAP3K7 HIPK3 STK11 CDK4 PIM1 CCNG2 DAPK2 RPS6KA3 GSK3B CSNK1A1 PRKACA CAMK2G
ATM ARRB2 YWHAH TSSK6 CHEK2 PAFAH1B1 MAPK9 KIF23 PRKX NTRK3 EP300 PHIP IKBKE STK38L MAP3K21 CCNA1 BRCA2 CLASP2 MASTL CSNK2A2 RIPK2 MAP4K1 WEE1 PDS5B MAP3K6
CDK9 PRKG2 CTNNB1 NEK5 CCNK RIOK3 ANKRD10 EGFR MAP3K2 SRC SIK3 CIT CDC14A PAK1 SPTBN1 STK32C PBK LIG4 PRKCQ CAMKK1 MAPRE3 TERF1 PRLR CCNB2 AKT1
PKN3 RNASEL CCNF NOTCH1 TESK1 PTK6 CDK8 MTOR CUL3 HDAC6 CSNK1A1L SMURF1 MAPK13 MYLK4 ANAPC4 SIK1 CDK10 PDIK1L NUAK2 MAST1 MMS19 MAPRE2 CCND3 CDC27 NEK3
YWHAE RYK SIK2 CDK19 KIF18A CCNG1 CDK2 AAK1 PRKCA JAK1 YWHAB TAOK3 VSIG4 TLK1 MAP3K12 PRKCB PRKG1 NEK4 STK26 MAP3K11 PTK2B CDK11B BRAF BPGM MAPK7
PRKCG MAST3 MYO3A CHUK EPHA10 SGK1 TGFBR1 DCTN1 EPHA3 PRKY RPS6KA6 NDC80 CSNK1G1 ROCK1 AURKC TAOK2 BRSK1 MAP4K2 MAPK1 CSNK2A3 MARK3 DYRK4 CDC20 DYNC2LI1 HDAC1
NCOR1 RASA1 MAP2K5 PIK3R4 NIM1K MAPRE1 FYN APC CDK5R1 CAMK2A MAPK11 NRBP2 GRK2 ARAF SYK PXK NRBP1 NLK BCR ABL1 CHEK1 MARK2 YWHAQ PSKH1 LMTK2
CDKL4 RIPK1 PHKG1 PRKAA2 ERN2 L3MBTL1 STK39 COBL STK3 AURKB CDK14 CDC42BPA MAP3K19 ULK1 PLK3 NRK PRKAA1 IGF1R PLK4 MATK PKN2 PPP1R2 PRKCI NUAK1 TRIB1
CCND2 CAMK1D SLK MAPK8 PSMD4 BMX TNKS EML4 DIPK2A YWHAZ HDAC2 MAPK12 KIT BMPR2 MAK CAMK2D SRPK1 TEC PDPK1 CSNK2A1 PRKAR2B WNK3 MELK LATS1 UBD
TRIB2 KSR1 STK25 RAD50 PRKCD AKT3 GRK3 EIF2AK1 MKNK2 MAPK4 PLK1 PNCK PRKACG BRCA1 NEK6 LCK CAMKK2 MAP2K1 LIMK2 CCNA2 ITK SNRK CAMK1 CPAP STK33
PHKG2 CDK7 PPP1CB MAPK6 CCNE1 IRAK2 USP9X CSNK1E ACVR1B TRIO RPS6KA1
